4-Hydroxybutyric Aciduria Succinic Semialdehyde Dehydrogenase Deficiency
Homo sapiens, SMPDB, Enrichment Map gene sets

Identifier: SMP0000243

Genes (22):
- ALDH5A1 (aldehyde dehydrogenase 5 family member A1)
- GLS2 (glutaminase 2)
- GLUD1 (glutamate dehydrogenase 1)
- GSS (glutathione synthetase)
- GPT (glutamic--pyruvic transaminase)
- GFPT1 (glutamine--fructose-6-phosphate transaminase 1)
- GLUL (glutamate-ammonia ligase)
- GCLM (glutamate-cysteine ligase modifier subunit)
- GAD1 (glutamate decarboxylase 1)
- EARS2 (glutamyl-tRNA synthetase 2, mitochondrial)
- PPAT (phosphoribosyl pyrophosphate amidotransferase)
- GCLC (glutamate-cysteine ligase catalytic subunit)
- GSR (glutathione-disulfide reductase)
- CAD (carbamoyl-phosphate synthetase 2, aspartate transcarbamylase, and dihydroorotase)
- ALDH4A1 (aldehyde dehydrogenase 4 family member A1)
- GOT2 (glutamic-oxaloacetic transaminase 2)
- ABAT (4-aminobutyrate aminotransferase)
- GMPS (guanosine monophosphate synthase)
- CPS1 (carbamoyl-phosphate synthase 1)
- QARS1 (glutaminyl-tRNA synthetase 1)
- GNPNAT1 (glucosamine-phosphate N-acetyltransferase 1)
- NAGK (N-acetylglucosamine kinase)
